cuticle shedding defect
Caenorhabditis elegans, WormBase phenotype annotations

Animals exhibit defects in the process of shedding, part or all of its cuticle, during cuticle replacement.

Identifier: WBPhenotype:0000077
Parent terms: is a molt defect

Genes whose perturbation gives this phenotype (6):
- daf-9 (3-ketosteroid oxygenase;Cytochrome P450): (allele) WBPaper00005086; (allele) WBPaper00040979
- hsd-2 (3-beta hydroxysteroid dehydrogenase/isomerase domain-containing protein): (allele) WBPaper00061385
- let-454: (allele) WBPaper00001474
- let-473: (allele) WBPaper00001474
- nas-37 (Zinc metalloproteinase nas-37): (allele) WBPaper00024579
- qua-1 (Protein qua-1): (allele) WBPaper00027129
